mouse Embryonic Stem Cell
Homo sapiens, Enrichr library Enrichr Users Contributed Lists 2020

Set type: gene lists contributed by users
Resource: https://maayanlab.cloud/Enrichr

Genes (114):
ABCC5, ABHD5, ACTR10, AGPAT4, APP, APPL2, ARHGAP18, ARSA, ATXN10, BCAR1, BEX1, BEX2, CD55, CHN2, CKLF, CLPS, CRYBG3, CTNNBIP1, DBI, DIO3, DISP1, DNAJC19, EFNA1, EFS, EML1,
ENPP5, ENTPD4, FAHD2A, FAHD2B, FAM131A, FBXO4, FOXJ2, FZD6, GGTA1, GKN2, GLRX2, GNB4, GNPTAB, GPC3, GTF2B, HMGCL, HPS4, HSPA2, ID4, IQGAP2, IRX2, KRT14, LAMB2, LDOC1, LPAR2,
LRRC1, LSM5, LYRM2, MOCS2, MTRF1L, MYO6, NDUFS4, NFKB2, NFKBIZ, NLGN2, NPC2, OVOL2, PDE4DIP, PGA3, PGA4, PGA5, PGM2, PIK3CA, PKP3, PLAC8, PLCL2, POLR1D, PTPN21, PTS, PXMP4,
RAPGEF3, RHOU, RIN2, RIT1, ROM1, RRAS2, SLC22A5, SLC25A38, SLC25A4, SLC37A3, SLC40A1, SMARCD3, SMYD2, SNX25, SPAG9, SPCS3, SPON2, SRC, SRI, STX3, SYNJ2BP, TCF4, TCIRG1, TGFBR2, TMEM160,
TMEM51, TPM2, TRAFD1, TSPAN2, TSPAN3, UBE2K, VAPB, VCPIP1, VEGFA, WDR37, WDR53, ZC3H7A, ZFP41, ZFYVE27
